Disease: prostatic hypertrophy
Species: Danio rerio
Database: Alliance of Genome Resources disease annotations
Description: Increase in constituent cells in the PROSTATE, leading to enlargement of the organ (hypertrophy) and adverse impact on the lower urinary tract function. This can be caused by increased rate of cell proliferation, reduced rate of cell death, or both.
Identifier: DOID:11132
Synonyms: benign prostatic hyperplasia; benign prostatic hypertrophy; prostatic hyperplasia
Parent terms: is a prostate disease
Evidence codes: IEA electronic annotation

Associated genes (34):
- cdk4 (cyclin dependent kinase 4): marker via orthology, IEA based on Cdk4 (Rno)
- fgf7 (fibroblast growth factor 7): marker via orthology, IEA based on FGF7 (Hsa)
- tp73 (tumor protein p73): marker via orthology, IEA based on TP73 (Hsa)
- pdgfbb (platelet derived growth factor subunit Bb): implicated via orthology, IEA based on PDGFB (Hsa)
- cftr (CF transmembrane conductance regulator): marker via orthology, IEA based on CFTR (Hsa)
- nme2a (NME/NM23 nucleoside diphosphate kinase 2a): marker via orthology, IEA based on NME2 (Hsa)
- ar (androgen receptor): implicated via orthology, IEA based on Ar (Rno)
- myca (MYC proto-oncogene, bHLH transcription factor a): implicated via orthology, IEA based on Myc (Rno)
- bada (BCL2 associated agonist of cell death a): marker via orthology, IEA based on BAD (Hsa)
- rela (RELA proto-oncogene, NF-kB subunit a): marker via orthology, IEA based on RELA (Hsa)
- srd5a1 (steroid-5-alpha-reductase, alpha polypeptide 1 (3-oxo-5 alpha-steroid delta 4-dehydrogenase alpha 1)): implicated via orthology, IEA based on SRD5A1 (Hsa)
- badb (BCL2 associated agonist of cell death b): marker via orthology, IEA based on BAD (Hsa)
- gstp1.1 (glutathione S-transferase pi 1.1): marker via orthology, IEA based on Gstp1 (Rno)
- gnrh3 (gonadotropin-releasing hormone 3): implicated via orthology, IEA based on Gnrh1 (Rno)
- ptgs2b (prostaglandin-endoperoxide synthase 2b): marker via orthology, IEA based on PTGS2 (Hsa)
- igf1ra (insulin like growth factor 1a receptor): marker via orthology, IEA based on IGF1R (Hsa)
- gstp1.2 (glutathione S-transferase pi 1.2): marker via orthology, IEA based on Gstp1 (Rno)
- casp6a (caspase 6, apoptosis-related cysteine peptidase a): marker via orthology, IEA based on CASP6 (Hsa)
- kdr (kinase insert domain receptor (a type III receptor tyrosine kinase)): marker via orthology, IEA based on Kdr (Rno)
- casp6b.2 (caspase 6b.2, apoptosis-related cysteine peptidase): marker via orthology, IEA based on CASP6 (Hsa)
- fgf8a (fibroblast growth factor 8a): marker via orthology, IEA based on FGF8 (Hsa)
- clu (clusterin): marker via orthology, IEA based on Clu (Rno)
- fgf8b (fibroblast growth factor 8b): marker via orthology, IEA based on FGF8 (Hsa)
- caspa (caspase a): marker via orthology, IEA based on CASP1 (Hsa)
- pdgfba (platelet derived growth factor subunit Ba): implicated via orthology, IEA based on PDGFB (Hsa)
- nme2b.2 (NME/NM23 nucleoside diphosphate kinase 2b, tandem duplicate 2): marker via orthology, IEA based on NME2 (Hsa)
- ghrh (growth hormone releasing hormone): implicated via orthology, IEA based on Ghrh (Rno)
- casp6b.1 (caspase 6b.1, apoptosis-related cysteine peptidase): marker via orthology, IEA based on CASP6 (Hsa)
- mycb (MYC proto-oncogene, bHLH transcription factor b): implicated via orthology, IEA based on Myc (Rno)
- pdgfd (platelet derived growth factor d): implicated via orthology, IEA based on PDGFD (Hsa)
- nme2b.1 (NME/NM23 nucleoside diphosphate kinase 2b, tandem duplicate 1): marker via orthology, IEA based on NME2 (Hsa)
- igf1rb (insulin like growth factor 1b receptor): marker via orthology, IEA based on IGF1R (Hsa)
- ptgs2a (prostaglandin-endoperoxide synthase 2a): marker via orthology, IEA based on PTGS2 (Hsa)
- esr1 (estrogen receptor 1): implicated via orthology, IEA based on Esr1 (Rno)
